PANCREAS NODE1629
Homo sapiens, SignatureDB (Staudt laboratory)

Genes (22):
CEL, CELA2A, CELA3A, CELA3B, CLPS, CPA1, CPB1, CTRB2, CTRC, GCG, GP2, INS, PLA2G1B, PNLIP, PNLIPRP2, PRSS1, PRSS2, PRSS3, REG1A, REG1B, REG3A, SPINK1
